cytoplasmic ribonucleoprotein granule
Xenopus laevis, Gene Ontology annotations

A ribonucleoprotein granule located in the cytoplasm.

Identifier: GO:0036464
Parent terms: is a ribonucleoprotein granule; part of cytoplasm
Child terms with annotated genes: P-body (58); cytoplasmic stress granule (51); chromatoid body (2); P granule (4); neuronal ribonucleoprotein granule (2)
Aspect: cellular component
Evidence codes: IEA electronic annotation; ISS sequence or structural similarity

Genes annotated directly (3):
- dhx9.L (DEAH-box helicase 9 L homeolog): located in, ISS
- fmr1.S (fragile X messenger ribonucleoprotein 1 S homeolog): located in, ISS; IEA
- fmr1.L (fragile X messenger ribonucleoprotein 1 L homeolog): located in, ISS; IEA

Genes annotated directly: located in, IEA (17):
- upf1.S (UPF1 regulator of nonsense transcripts homolog S homeolog)
- zar1l2.S (zygote arrest 1 like 2 S homeolog)
- zar1l2.L (zygote arrest 1 like 2 L homeolog)
- zar1l.L (zygote arrest 1 like L homeolog)
- casc3.L (CASC3, exon junction complex subunit L homeolog)
- zar1l.S (zygote arrest 1 like S homeolog)
- eif4enif1.S (eukaryotic translation initiation factor 4E nuclear import factor 1 S homeolog)
- edc3.L (enhancer of mRNA decapping 3 L homeolog)
- eif4enif1.L (eukaryotic translation initiation factor 4E nuclear import factor 1 L homeolog)
- zar1.S (zygote arrest 1 S homeolog)
- fxr1.L (FMR1 autosomal homolog 1 L homeolog)
- fxr1.S (FMR1 autosomal homolog 1 S homeolog)
- zar1.L (zygote arrest 1 L homeolog)
- edc3.S (enhancer of mRNA decapping 3 S homeolog)
- stau1.S (staufen double-stranded RNA binding protein 1 S homeolog)
- stau1.L (staufen double-stranded RNA binding protein 1 L homeolog)
- upf1.L (UPF1 regulator of nonsense transcripts homolog L homeolog)

Further genes annotated to more specific terms (94):
patl2.L, rc3h1.L, eif4e2.L, edc4.L, habp4.L, lsm14a.L, XB5951253.L, pum2.L, dhx36.S, shfl.S, pum1.L, g3bp2.L, ddx4.L, g3bp1.S, dhx36.L, cnot3.L, mcrip2.L, ddx6.L, pkp1.S, ythdf2.L, ythdf3.S, cnot9.L, lsm14a.S, rbpms2.L, csde1.L,
trim71.L, edc4.S, ddx25.L, ago2.L, mex3b.S, ago3.L, pkp1.L, eif4e2.S, eif4e1b.S, pan3.S, tdrd5.L, ago4.L, eif2s1.L, patl1.L, ythdf1.L, ybx1.L, pnrc2.L, dis3l2.S, ythdf1.S, habp4.S, pan3.L, rbpms2.S, dis3l2.L, tial1.S, pum1.S,
lsm1.S, ogfod1.L, lin28a.S, g3bp1.L, ago1.L, rbpms.S, ddx6.S, cirbp.L, btbd2.S, ddx3x.S, cnot3.S, lsm1.L, ythdf2.S, btbd2.L, mcrip2.S, casc3.S, pum2.S, dazap2.S, exd1.L, ythdf3.L, tia1.L, dcp2.L, zfp36.L, dcp2.S, rc3h1.S,
mcrip1.L, ddx1.L, eif2s1.S, eif3b.L, csde1.S, trim71.S, g3bp2.S, rbpms.L, tial1.L, mcrip1.S, pnrc2.S, mov10.L, eif3b.S, shfl.L, lin28a.L, pgat.L, ago2.S, vcp.S, dazap2.L
